Organism: Candida tropicalis MYA-3404
Source: Gene Ontology annotations
Aspect: molecular function
Evidence codes: IEA electronic annotation

Genes annotated directly (1):
- ADE1: enables, IEA

GO term: phosphoribosylaminoimidazolesuccinocarboxamide synthase activity
Catalysis of the reaction: 5-amino-1-(5-phospho-D-ribosyl)imidazole-4-carboxylate + L-aspartate + ATP = (2S)-2-[5-amino-1-(5-phospho-beta-D-ribosyl)imidazole-4-carboxamido]succinate + ADP + 2 H+ + phosphate.
Identifier: GO:0004639
Parent terms: is a acid-amino acid ligase activity
